# chronic myeloid leukemia cell

Organism: Homo sapiens
Source: Harmonizome dataset TISSUES Text-mining Tissue Protein Expression Evidence Scores
Set type: tissue
Association: protein-tissue associations from automated text-mining of biomedical literature
Measurement: association by text-mining

Neoplasia of myeloid stem cells, commonest in middle-aged or elderly people, characterized by excessive numbers of circulating leucocytes, most commonly neutrophils (or precursors), but occasionally eosinophils or basophils. (BRENDA Tissue and Enzyme Source Ontology, BTO_0001544)

Genes (929):
ABL1, EVPL, BCR, CRKL, CD34, FCER2, FCER1A, LYN, IFNA1, BCL2L1, SRC, HCK, SLC22A1, CASP3, JAK2, PI4K2B, ANXA5, IL3, GAB2, BCL2L11, AHI1, MYCT1, CCN3, SPHK1, AKT1,
CD38, CD33, BIRC5, BANF1, CSF2, HBG2, BECN1, CUEDC2, PTPN2, MTOR, CRLF3, GRB2, HSP90AA1, FCER1G, PFDN2, ATG5, ABCB1, PRAME, ENPP3, SIGLEC6, SKP2, PTPA, HDAC9, PHKG1, CDKN1A,
FUCA2, PML, CCND1, XIAP, TP53, RETREG1, DIABLO, UCHL5, HDC, BAX, CRK, RPSA, JUN, ARHGEF1, CBL, DOK2, PXN, CD40, NUP98, STAT1, TNFSF10, SESN3, CMA1, ABCG2, PTPN3,
PRTN3, MYC, ZSCAN1, STAT5A, PPP2R5C, CASP8, ABL2, STAT3, ESPL1, FUCA1, PARP1, MADCAM1, P2RX5, EIF4EBP1, BACH2, CBX1, IL33R, IL4, THAP11, RAPGEF1, MGAT3, CD164, HMOX1, HTRA2, MZF1,
AXL, CCL3, STAT5B, FN1, HLA-A, HSPA4, CD4, RNASEL, BTK, H3-7, NUDCD1, H3-3B, H3-3A, PLK1, AIFM1, ULBP2, BCL2, CASP9, ART4, CD63, HOXD9, RPS6KB1, EIF3A, SQSTM1, ITGA4,
TPSAB1, EHMT2, PTP4A3, PTPN1, PHLPP2, MAPK9, MATK, BRD4, ABCA3, INPPL1, CIAPIN1, MAPK8, ABCC1, GMPS, RASA1, RBBP6, HOXA9, ICAM1, MIR130B, WRN, FBXO5, TGFB1, ATG4B, ISG20, SMARCB1,
TKT, AURKB, ITGAM, KPNA1, SIRT1, KITLG, IL2, FANCD2, WT1, ITGB3, LPO, CXCL12, LGALS7, SPN, PRKD2, BIRC6, EIF5, MIR212, GAS2, NCAM1, GET1, SELL, SPI1, HLA-B, PTPN6,
ADGRE2, SMARCE1, ZNF266, CPA3, PIAS4, FLT3, TERT, EPX, CCNB1, CSTB, AKAP13, BEX2, CDKN1B, DOK1, GFI1, HOXA10, BEX1, ITGA9, GGT6, RBM15, SPTLC1, PTPN11, FUT4, HSF1, GGTLC1,
HLA-DPB1, JAM2, AURKA, LTC4S, FYN, LIG4, GATA2, GGT5, UGCG, AICDA, ITCH, GGT7, LGALS3, LAIR2, ITGB1, LAMA4, TNF, MIR10A, CXCR1, HNRNPL, CIP2A, LCK, CDK4, ATF5, SIGLEC14,
ITGA5, VCAM1, PCDH10, CCND2, CD40LG, GFI1B, IL18R1, RPS6, RBBP4, CDCP1, PLEK, LRPAP1, CDKN2A, SLCO1A2, MECOM, EIF2AK2, MCPH1, MYB, PI3, PTPRG, YBX3, CD80, MIR96, CDK20, HSPH1,
MAP3K13, TACC3, ALOX5, GANAB, EIF2AK3, NCF1C, IL18RAP, CXCL8, SCO2, ITGA2B, NFE2, HBE1, KLF1, TFRC, NPRL3, TF, KLRC1, SPTB, B3GAT1, FCGR2A, KLRD1, HLA-E, CLCA4, PDCD5, PRF1,
CLCA2, GYPE, THPO, PBXIP1, CSF3R, HEMGN, HMBS, KLRK1, CLCA1, HBB, KLRC2, HBZ, EPOR, GYPA, RHCE, NUDT3, GATA1, GZMB, FTL, TNFSF9, FTH1, IL2RA, IMPDH1, ALAS2, EDRF1,
RHD, LMO2, HBQ1, DNMT3B, MPL, ABCC3, CD7, GP1BA, CERS1, HSF2, FOS, CD151, FASLG, POU2F1, PHF20L1, ERMAP, CCDC12, CD69, TPCN2, TOP1, TAL1, CDK2, NUCLEOLIN, CHEK1, HBD,
P2RY2, PF4, RHAG, NSUN5P2, EIF2AK1, DNMT1, SPTA1, ATP2B4, FCGR1A, WT1-AS, HRAS, POLD2, CD58, PTPN12, NCR1, SYK, KLF3, EPO, TMED5, IMPDH2, HLA-C, CD81, FECH, NAT14, ALCAM,
ZNF16, MAP3K20, PPBP, ITGAL, CD226, NEU3, BCAM, PTPRD, MIR210, SATB1, LYL1, LY6G6E, CD83, ORAI1, NLRP4, IER3IP1, CD59, GZMA, MTURN, ITGA8, KIR2DL2, TFCP2, VIRMA, EGR1, PCBP2,
KIR3DL1, KLF11, EIF2S1, SEBOX, GSTA4, GSTP1, RUNX1, IL15, GNAZ, PDGFB, SELP, YY1, SELPLG, SLC29A1, TOP3A, GNLY, NCR2, IFNG, TOP2B, ETS1, CBFA2T3, MICA, ZFPM1, CFI, CTDSPL2,
DAB2, MIR222, SREK1, H4C8, H4C9, H4C4, H4C11, H4C12, H4C1, H4C3, H4C5, H4C6, H4C15, H4C14, H4C2, F2R, ETS2, TPCN1, H4C13, H4C16, HLA-G, CD55, CD86, CD36, COPS5,
GSTA2, LY6G5C, GP9, PTGS1, MAFB, SLC48A1, GSTA1, LAMP1, TRPC1, PHF23, IFNA21, MAPK14, KEL, GSTA3, CILK1, CDK1, ULBP1, RAP1A, DDX12P, AHSP, CARD17P, C18orf54, DAXX, PTEN, MAF,
IFNA17, FES, CMTM5, PDCD4, KIF11, C19orf48P, LY6G6C, ZHX2, RAB3B, VPS13A, KLF10, PCBP1, SMARCAD1, PRKDC, PTPN9, RAC2, MKRN2, FADD, CD9, PRDM2, TFR2, ORM1, NCF1, SLC4A1, CAT,
TESC, HDAC6, GSTA5, EBAG9, MACROD1, BCL11A, DNAJC2, ZNF367, STAC, MYADM, MIR21, IFNB1, HOXB6, MIR17, PTPN14, H1-2, RAB32, ABCB7, HBS1L, HSPA8, APAF1, CTCF, TIMM9, ZNF263, LTF,
SP1, H2AX, STIM1, CDC25C, ABCB6, TOM1, SOD2, GPER1, CSNK2A1, CEBPE, ITGA2, MIR221, CMTM8, CD47, EIF3G, MORC3, ANXA1, CASP2, SUPT16H, TIMM10, KIR2DL1, HNRNPH3, TAL2, KLF13, NPM1,
ACKR1, MYCBP, OAT, B2M, CPOX, ALDH8A1, DCK, ALAS1, ATG9B, GPLD1, CTRL, CD19, HBG1, MS4A3, EZH2, DHFR, KRAS, ALDH3B2, IFNA2, CCND3, SLC7A13, ALB, ANKHD1, NOTCH1, PRMT5,
KLF8, FUT8, PRDX4, APEH, ZMAT3, CA1, HNRNPK, NQO2, HDAC1, SF3B1, PDE7B, PPIL2, ICAM3, TNFRSF10B, STX10, CD44, GLB1, CD5, MTMR12, GAPDH, RBPJ, THBS1, PPP2R5E, HOXA11, CSF1R,
ILF3, MVP, ELANE, MARK2, DDX43, SERPINB10, EPB42, LAIR1, LTA, CREB1, CD79A, CCNE2, FUT1, VDR, UROS, GADD45A, VEGFA, PMAIP1, ING4, ACTB, TNS1, LGALS4, CREBBP, BAG1, TP53I3,
MNX1, IKZF4, ITGB2, DPF3, ABCB11, HMOX2, AK6, NRAS, PLK3, ACTG1, GLIS2, HBA1, FLVCR1, RALA, GSTM3, DDX6, PSTPIP2, VAV1, HOXD3, HBA2, DNAH8, PRMT1, SUZ12, MLXIP, TLK1,
PPM1E, RPS19, ABCB8, RPL6, ABCC4, IL6, DUSP7, TAF6, CP, SIN3B, BIRC2, PHLDA3, PCNA, IL21, ODC1, IGF2BP1, REL, MARS1, RAC1, GTF2H1, TXN, SLC19A2, DNAJC28, PTGDS, ZC3H13,
RAP1B, RPS6KA3, ZBTB16, ABCC13, UNK, NFE2L2, DDX11L8, UPF1, TP53INP1, ULBP3, HSPBP1, SCARB2, KCNH2, MX2, GSN, CDC25A, USP18, PRSS3, RAC3, CTSW, RAB1A, TSPAN1, ABO, BIRC8, ABCB10,
CALR, DECR1, CDK6, WIPF1, RAB38, FUT7, MMP10, CR1, TNK1, ATM, SETDB1, PAEP, SEC31A, ADAM2, MMP9, MTX3, DDIT3, ELF1, BIRC3, FOXP2, SORBS1, HOXA6, MBTPS1, CD53, NMNAT3,
CD46, PDGFA, STMN1, LRIG2, MGMT, LAMB2, IGLV7-43, CALM3, CALM2, BORA, RRM2B, CALM1, USH2A, GYPC, DPF1, CDC37, PRM3, BIRC7, SRI, NUDC, DYRK3, GBX1, NUDT6, MMP2, KLF12,
BCCIP, RPS13, PLCG2, ITGA3, AIRE, CR2, KEAP1, ACVR1B, MYL9, HPRT1, IL12RB1, LYAR, HERPUD1, CD8B, PSME4, TYMS, ACYP1, MYL11, IGF2, ST13, ERCC1, RAB8A, PSMA3, CSF2RA, ROMO1,
RAB21, ITLN2, PLAGL2, ACYP2, TSPO, NISCH, TNFRSF1A, HOXB2, SCN2A, CDKN2B, ACBD3, GTF2I, SRM, PSMA5, HLA-DMB, MIR22, NMT2, MAP3K4, SRSF10, PPP1CC, HOXB4, CCAR1, THBD, CA4, CD177,
EGFR, YBX1, UBE2D1, XAF1, ATF2, NFKBIA, SDC2, ZC3H12D, STYK1, DNAJA1, MGAT4C, CD72, CHM, MSH2, SCIN, IL12B, LYZ, MLH1, ITGB7, BST1, RNASE2, PFKFB2, COL11A2P1, VAMP8, ANPEP,
TK1, CCL4, CCR3, DHRS2, HLA-DRB1, F13A1, RAP2B, SIRPA, TBXAS1, HOXD11, ITPR1, MIR203A, CD82, MAP2K4, P4HB, LDB3, CCL5, PTTG1, CIITA, EPB41, DHCR24, BAK1, KIF5B, ATP2A3, SETD2,
STAT4, FARSB, MAZ, CD244, FARS2, TET2, MTSS1, CLEC4M, INPP4A, GTF2B, LEPR, LRP8, AQP5, SLC6A4, OPRK1, C5AR1, CASP10, SLC18A2, COX5A, MYLK3, IFNAR1, PROC, IL33, SRGN, HSP90AB1,
CCL1, ENPP1, RFC2, SRRM1, PTGIR, TFPI2, BCKDHB, A4GALT, P2RX1, SERPINA4, FXN, GIPC3, EPCAM, TUBB1, RLBP1, TFPI, GRIN2D, IL1B, MARK3, CYP21A2, SCARB1, NFAT5, TRPC4, PFKFB3, SERPINE1,
MPO, PTK2B, CCL4L2, IL5, TPT1, CCL4L1, ATIC, GPX1, PROCR, TLR6, CCL2, IFNAR2, SNAP23, MYLK, TFAP2A, F5, KLF4, ACHE, MYL12A, RAB27A, FKBP4, CCR7, SERPINB1, TCN2, CLEC16A,
CRHR2, MSRB1, LCP1, CCT6A, CD2, TBX21, DCP2, KPNB1, AK7, CPB2, RPS15A, SHC1, STXBP5, OSGEP, CD247, LAMA3, XRCC6, DDX19B, SUV39H2, CD22, ERO1A, HAVCR1, PTK7, FADS1, MS4A1,
SOCS3, MC1R, AHCY, NELFCD
